Thermomyces dupontii: curated Gene Ontology annotations
Source: UniProt-GOA
Evidence codes: EXP inferred from experiment; IDA direct assay; ISS sequence or structural similarity

D-amino acid catabolic process (biological process, GO:0019478)
- DDO (D-aspartate oxidase): involved in, IDA PMID:30937498

D-aspartate oxidase activity (molecular function, GO:0008445)
- DDO: enables, IDA PMID:30937498

D-glutamate oxidase activity (molecular function, GO:0047821)
- DDO: enables, EXP PMID:30937498

peroxisomal matrix (cellular component, GO:0005782)
- DDO: located in, ISS
